Organism: Mus musculus
Source: miEAA, GO Annotations indirect mature

microRNAs (34):
mmu-miR-466d-5p mmu-miR-181a-5p mmu-miR-7b-5p mmu-miR-335-3p mmu-miR-3076-5p mmu-miR-154-5p mmu-miR-329-3p mmu-miR-466k mmu-miR-493-3p mmu-miR-362-3p mmu-miR-26a-5p mmu-miR-410-3p mmu-miR-344d-3p mmu-miR-466l-5p mmu-miR-495-3p mmu-miR-340-5p mmu-miR-9-5p mmu-miR-146a-5p mmu-let-7b-5p mmu-miR-541-5p mmu-miR-374b-5p mmu-miR-34b-5p mmu-miR-223-3p mmu-miR-466i-5p mmu-miR-369-3p
mmu-miR-142a-5p mmu-miR-140-5p mmu-miR-669c-3p mmu-miR-467f mmu-miR-466f-3p mmu-miR-344e-3p mmu-miR-1192 mmu-miR-466q mmu-miR-669b-5p

microRNA set: planar cell polarity pathway involved in axis elongation (GO:0003402)
